Monkeypox virus IMV membrane protein
Homo sapiens, Enrichr library Virus-Host PPI P-HIPSTer 2020

Set type: human proteins that interact, or are predicted to interact, with a virus or viral protein
Resource: http://phipster.org/

Genes (45):
CA13, CD101, CD244, CD4, CD7, CD79B, CD8A, CD8B, CD96, CTLA4, FLT4, FN1, GPA33, GRB2, HAPLN1, ICOS, IGSF3, IGSF6, IGSF9, JAM3, JAML, MPZ, MXRA8, NPTN, PDCD1,
PEX3, PILRA, PILRB, Q6P2N6, SCN2B, SFN, SIRPA, SIRPB1, SIRPB2, THY1, TRGV3, VCAM1, VPREB3, VSTM2B, YWHAB, YWHAE, YWHAG, YWHAH, YWHAQ, YWHAZ
